Organism: Homo sapiens
Source: Enrichr library UK Biobank GWAS v1
Set type: genes mapped to variants associated with a trait
Resource: https://www.ukbiobank.ac.uk/tag/gwas/

Genes (36):
ANK3, CADM2, CCDC117, CELF4, CNKSR2, DAG1, DCC, DMXL2, EXD2, EXD3, FAM120AOS, FMNL1, GRIA1, HLA-B, HTT, IPO9, MEGF9, MYO1H, NCAM1, NLGN1, NMUR2, NRXN1, NTM, PCDH9, PLA2G4A,
RBFOX1, RHOA, SCAND3, TCF4, TRIM26, TRIM27, UBD, ZBTB12, ZKSCAN8, ZNF165, ZNF322

Gene set: Frequency of tiredness/lethargy in last 2 weeks 2080
